Organism: Saccharomyces cerevisiae S288C
Source: Alliance of Genome Resources disease annotations
Evidence codes: IEA electronic annotation

Associated genes (2):
- CPA2 (carbamoyl-phosphate synthase (glutamine-hydrolyzing) CPA2): implicated via orthology, IEA based on CPS1 (Hsa)
- TEP1 (putative phosphatidylinositol-3,4,5-trisphosphate 3-phosphatase): implicated via orthology, IEA based on Pten (Mmu)

Disease: persistent fetal circulation syndrome
A syndrome of persistent PULMONARY HYPERTENSION in the newborn infant (INFANT, NEWBORN) without demonstrable HEART DISEASES. This neonatal condition can be caused by severe pulmonary vasoconstriction (reactive type), hypertrophy of pulmonary arterial muscle (hypertrophic type), or abnormally developed pulmonary arterioles (hypoplastic type). The newborn patient exhibits CYANOSIS and ACIDOSIS due to the persistence of fetal circulatory pattern of right-to-left shunting of blood through a patent ductus arteriosus (DUCTUS ARTERIOSUS, PATENT) and at times a patent foramen ovale (FORAMEN OVALE, PATENT).
Identifier: DOID:13042
Synonyms: ACD MPV; ACDMPV; alveolar capillary dysplasia; alveolar capillary dysplasia with misalignment of pulmonary veins; Alveolar Capillary Dysplasia With Misalignment Of Pulmonary Veins And Other Congenital Anomalies; ALVEOLAR CAPILLARY DYSPLASIA WITH PULMONARY VENOUS MISALIGNMENT
Parent terms: is a syndrome; is a pulmonary hypertension; is a Infant, Newborn, Diseases
